Scn2a1
Mus musculus, miEAA, miRTarBase mature

microRNAs (8):
- mmu-miR-15a-5p
- mmu-miR-24-3p
- mmu-miR-34b-5p
- mmu-miR-541-5p
- mmu-miR-297a-5p
- mmu-miR-26a-5p
- mmu-miR-30e-5p
- mmu-miR-17-5p
